Gene set: TG(18:3(6Z,9Z,12Z)/24:1(15Z)/22:5(7Z,10Z,13Z,16Z,19Z))
Species: Homo sapiens
Database: Harmonizome dataset HMDB Metabolites of Enzymes
Link: http://www.hmdb.ca/metabolites/HMDB53052
Set type: metabolite
Association: protein-metabolite associations by manual literature curation
Measurement: association by literature curation

Genes (34):
CD36, LIPE, APOA1, PNLIPRP1, CPT2, LPL, MTTP, DGAT1, APOA4, CPT1B, PLB1, MOGAT3, CEL, APOC3, DGAT2, PNLIPRP2, MGLL, PNLIP, CETP, APOE, LIPC, LIPF, LIPA, LIPG, APOA5,
PNPLA4, PNPLA3, CES1, P4HB, APOB, SLC27A1, MOGAT2, MOGAT1, CPT1A
